segment polarity determination
Caenorhabditis elegans, Gene Ontology annotations

Division of the 14 parasegments of the embryo into anterior and posterior compartments; exemplified by the actions of the segment polarity gene products.

Identifier: GO:0007367
Parent terms: is a periodic partitioning
Aspect: biological process
Evidence codes: NAS non-traceable author statement

Genes annotated directly (3):
- wrt-1 (Warthog protein 1 N-product): involved in, NAS PMID:8689684
- wrt-8 (Warthog protein 8 N-product): involved in, NAS PMID:8689684
- wrt-4 (Warthog protein 4 N-product): involved in, NAS PMID:8689684
